Set: submandibular ganglion
Species: Homo sapiens
Database: Harmonizome dataset TISSUES Text-mining Tissue Protein Expression Evidence Scores
Description: A parasympathetic ganglion located superior to the deep part of the submandibular gland, on the lateral surface of the hyoglossus muscle; its preganglionic fibers are derived from the facial nerve by way of the chorda tympani and lingual nerve, and its postganglionic fibers supply the submandibular and sublingual glands; sensory and postganglionic sympathetic fibers pass through the ganglion. (BRENDA Tissue and Enzyme Source Ontology, BTO_0001318)
Set type: tissue
Association: protein-tissue associations from automated text-mining of biomedical literature
Measurement: association by text-mining

Genes (26):
GFRA2 MARCHF7 TAC1 ADCYAP1 APLP2 GFRA1 GUK1 NPS TACR3 VIP TACR1 NRTN VIPR1 ADO TH DBH PSENEN GRIA4 CALCA NPY NOS1 REL ADM GRIA1 OPRM1
GAL
